protein K69-linked ufmylation
Xenopus tropicalis, Gene Ontology annotations

A protein ufmylation process in which a polymer of the ubiquitin-like protein UFM1 is formed by linkages between lysine residues at position 69 of the UFM1 monomers, is added to a protein.

Identifier: GO:1990592
Parent terms: is a protein polyufmylation
Aspect: biological process
Evidence codes: ISS sequence or structural similarity

Genes annotated directly (2):
- ufm1 (ubiquitin-fold modifier 1): acts upstream of or within, ISS
- uba5 (ubiquitin like modifier activating enzyme 5): acts upstream of or within, ISS
